Set: BL1426 (FOXO1)
Species: Homo sapiens
Database: Harmonizome dataset NURSA Protein Complexes
Set type: protein complex
Association: protein-protein complex associations by identification of protein in complex recovered using IP-MS
Measurement: protein complex by immuno-precipitation followed by mass spectrometry

Genes (133):
- SAFB2 (scaffold attachment factor B2)
- DSP (desmoplakin)
- RPL22 (ribosomal protein L22)
- HSPD1 (heat shock protein family D (Hsp60) member 1)
- H2BC10 (H2B clustered histone 10)
- ANXA1 (annexin A1)
- HLTF (helicase like transcription factor)
- RPL24 (ribosomal protein L24)
- PCBP2 (poly(rC) binding protein 2)
- GUSB (glucuronidase beta)
- TMPRSS11E (transmembrane serine protease 11E)
- RACGAP1 (Rac GTPase activating protein 1)
- ILF2 (interleukin enhancer binding factor 2)
- RPLP2 (ribosomal protein lateral stalk subunit P2)
- RPL18 (ribosomal protein L18)
- RPS14 (ribosomal protein S14)
- EXOSC6 (exosome component 6)
- RPL7 (ribosomal protein L7)
- NAB2 (NGFI-A binding protein 2)
- BCL9 (BCL9 transcription coactivator)
- SF3B1 (splicing factor 3b subunit 1)
- RFC4 (replication factor C subunit 4)
- C4B (complement C4B (Chido/Rodgers blood group))
- HSPB1 (heat shock protein family B (small) member 1)
- MARS1 (methionyl-tRNA synthetase 1)
- PCM1 (pericentriolar material 1)
- PKM (pyruvate kinase M1/2)
- EEF1A1 (eukaryotic translation elongation factor 1 alpha 1)
- CCDC62 (coiled-coil domain containing 62)
- DDX50 (DExD-box helicase 50)
- TUBA4A (tubulin alpha 4a)
- BASP1 (brain abundant membrane attached signal protein 1)
- RPL11 (ribosomal protein L11)
- MATR3 (matrin 3)
- RPS3 (ribosomal protein S3)
- ANXA2 (annexin A2)
- CCT4 (chaperonin containing TCP1 subunit 4)
- ANLN (anillin, actin binding protein)
- B3GLCT (beta 3-glucosyltransferase)
- RPLP1 (ribosomal protein lateral stalk subunit P1)
- PNO1 (partner of NOB1 homolog)
- RPS9 (ribosomal protein S9)
- S100A9 (S100 calcium binding protein A9)
- RPL4 (ribosomal protein L4)
- TUBB (tubulin beta class I)
- RFC3 (replication factor C subunit 3)
- HNRNPM (heterogeneous nuclear ribonucleoprotein M)
- RPS4Y1 (ribosomal protein S4 Y-linked 1)
- MAGED2 (MAGE family member D2)
- RPS18 (ribosomal protein S18)
- DDX21 (DExD-box helicase 21)
- GTF2I (general transcription factor IIi)
- MKI67 (marker of proliferation Ki-67)
- RARS1 (arginyl-tRNA synthetase 1)
- TUBB4B (tubulin beta 4B class IVb)
- HSP90B1 (heat shock protein 90 beta family member 1)
- HCFC1 (host cell factor C1)
- CLASP1 (cytoplasmic linker associated protein 1)
- HSPA9 (heat shock protein family A (Hsp70) member 9)
- PTBP1 (polypyrimidine tract binding protein 1)
- FOXO1 (forkhead box O1)
- TUBB6 (tubulin beta 6 class V)
- H2AC8 (H2A clustered histone 8)
- CNOT1 (CCR4-NOT transcription complex subunit 1)
- SASS6 (SAS-6 centriolar assembly protein)
- HSPA2 (heat shock protein family A (Hsp70) member 2)
- FOXO4 (forkhead box O4)
- TOP2A (DNA topoisomerase II alpha)
- RPL7A (ribosomal protein L7a)
- TUBA3E (tubulin alpha 3e)
- HSPA1B (heat shock protein family A (Hsp70) member 1B)
- H1-1 (H1.1 linker histone, cluster member)
- LDHA (lactate dehydrogenase A)
- NUMA1 (nuclear mitotic apparatus protein 1)
- DCD (dermcidin)
- PRDX1 (peroxiredoxin 1)
- ACTB (actin beta)
- CASP14 (caspase 14)
- TOP2B (DNA topoisomerase II beta)
- YWHAE (tyrosine 3-monooxygenase/tryptophan 5-monooxygenase activation protein epsilon)
- HNRNPK (heterogeneous nuclear ribonucleoprotein K)
- TRIM28 (tripartite motif containing 28)
- RPL6 (ribosomal protein L6)
- KARS1 (lysyl-tRNA synthetase 1)
- HNRNPU (heterogeneous nuclear ribonucleoprotein U)
- FLNA (filamin A)
- ACTL6A (actin like 6A)
- DDX17 (DEAD-box helicase 17)
- RPS6 (ribosomal protein S6)
- RPL3 (ribosomal protein L3)
- THAP12 (THAP domain containing 12)
- EEF1A2 (eukaryotic translation elongation factor 1 alpha 2)
- NAB1 (NGFI-A binding protein 1)
- RPS27A (ribosomal protein S27a)
- ZNF574 (zinc finger protein 574)
- HSPA1L (heat shock protein family A (Hsp70) member 1 like)
- H4C16 (H4 histone 16)
- ACTC1 (actin alpha cardiac muscle 1)
- TUBA1B (tubulin alpha 1b)
- RPL23A (ribosomal protein L23a)
- VIM (vimentin)
- HSP90AA1 (heat shock protein 90 alpha family class A member 1)
- PCBP1 (poly(rC) binding protein 1)
- CAPRIN1 (cell cycle associated protein 1)
- COPZ1 (coat protein complex I subunit zeta 1)
- TARDBP (TAR DNA binding protein)
- LMNA (lamin A/C)
- TRIM21 (tripartite motif containing 21)
- WDR5 (WD repeat domain 5)
- RPLP0 (ribosomal protein lateral stalk subunit P0)
- TUBB2A (tubulin beta 2A class IIa)
- RPL8 (ribosomal protein L8)
- NPM1 (nucleophosmin 1)
- RPS25 (ribosomal protein S25)
- HSPA5 (heat shock protein family A (Hsp70) member 5)
- HSP90AB1 (heat shock protein 90 alpha family class B member 1)
- RPS7 (ribosomal protein S7)
- RPS13 (ribosomal protein S13)
- SEPTIN9 (septin 9)
- HNRNPC (heterogeneous nuclear ribonucleoprotein C)
- CLASP2 (cytoplasmic linker associated protein 2)
- RBM39 (RNA binding motif protein 39)
- GAPDH (glyceraldehyde-3-phosphate dehydrogenase)
- EPRS1 (glutamyl-prolyl-tRNA synthetase 1)
- RPS16 (ribosomal protein S16)
- HSPA6 (heat shock protein family A (Hsp70) member 6)
- RPS19 (ribosomal protein S19)
- RUVBL1 (RuvB like AAA ATPase 1)
- SF3B3 (splicing factor 3b subunit 3)
- RPL29 (ribosomal protein L29)
- CEP72 (centrosomal protein 72)
- PPIA (peptidylprolyl isomerase A)
- HSPA8 (heat shock protein family A (Hsp70) member 8)
